Compounds and their targets, DrugCentral
Organism: Trypanosoma cruzi

aminoacridine: Trypanothione reductase (TPR; pKi 4.42; enzyme)
amiodarone: Cruzipain (P25779; pIC50 5.4; enzyme)
candesartan cilexetil: Cruzipain (P25779; pIC50 4.38; enzyme)
cepharanthine: Trypanothione reductase (TPR; pKi 5.12; enzyme)
chlorhexidine: Trypanothione reductase (TPR; pKi 5.7; enzyme)
chlorpromazine: Trypanothione reductase (TPR; pKi 5.49; enzyme)
clofazimine: Cruzipain (P25779; pIC50 5.22; enzyme)
clomipramine: Trypanothione reductase (TPR; pKi 5.19; enzyme)
etravirine: Cruzipain (P25779; pIC50 5.4; enzyme)
fenofibrate: Cruzipain (P25779; pIC50 4.21; enzyme)
fluphenazine: Trypanothione reductase (TPR; pKi 4.67; enzyme)
gefitinib: Cruzipain (P25779; pIC50 4.06; enzyme)
itraconazole: Cruzipain (P25779; pIC50 5.52; enzyme)
manidipine: Cruzipain (P25779; pIC50 5.22; enzyme)
menadione: Trypanothione reductase (TPR; pIC50 4.26; enzyme)
menatetrenone: Cruzipain (P25779; pIC50 4.74; enzyme)
mepacrine: Trypanothione reductase (TPR; pKi 4.72; enzyme)
mequitazine: Trypanothione reductase (TPR; pIC50 4.66; enzyme)
methylthioninium chloride: Cruzipain (P25779; pIC50 4.26; enzyme)
pranlukast: Cruzipain (P25779; pIC50 5.15; enzyme)
promazine: Trypanothione reductase (TPR; pKi 4.23; enzyme)
pyrimethamine: Bifunctional dihydrofolate reductase-thymidylate synthase (Q27793; pKi 7.009; enzyme)
raloxifene: Cruzipain (P25779; pIC50 4.48; enzyme)
risedronic acid: Farnesyl diphosphate synthase (Q8WS26; pIC50 7.57; enzyme)
triclabendazole: Cruzipain (P25779; pIC50 4.82; enzyme)
trifluoperazine: Trypanothione reductase (TPR; pKi 4.64; enzyme)
triflupromazine: Trypanothione reductase (TPR; pKi 4.52; enzyme)
trimethoprim: Bifunctional dihydrofolate reductase-thymidylate synthase (Q27793; pKi 6; enzyme)
trimetrexate: Bifunctional dihydrofolate reductase-thymidylate synthase (Q27793; pKi 8.18; enzyme)
